Relations of Homo sapiens NLRC4 in MSigDB transcription factor motif sets, through Pathway Commons

NLRC4 has its expression controlled by JUN.